Organism: Homo sapiens
Source: Gene Ontology annotations
Aspect: biological process
Evidence codes: IDA direct assay; IEA electronic annotation

Genes annotated directly (1):
- AMDHD2 (amidohydrolase domain containing 2): involved in, IDA PMID:35229715; IEA

GO term: negative regulation of UDP-N-acetylglucosamine biosynthetic process
Any process that stops, prevents or reduces the frequency, rate or extent of the UDP-N-acetylglucosamine biosynthetic process.
Identifier: GO:0106279
Parent terms: is a negative regulation of biosynthetic process; is a negative regulation of phosphorus metabolic process; is a negative regulation of nucleobase-containing compound metabolic process; is a negative regulation of small molecule metabolic process; is a regulation of UDP-N-acetylglucosamine biosynthetic process
Regulates: negatively regulates UDP-N-acetylglucosamine biosynthetic process
